Transcription factor: ZNF433 (zinc finger protein 433)
Species: Homo sapiens
Database: ChEA3 tissue library, muscle
Content: genes co-expressed with the factor in samples of this tissue

Co-expressed genes (300):
ZNF14, CDKL3, SMIM8, ZNF790, MTERF1, ZNF564, CMC2, UBE3D, ZNF44, FAM227B, THAP6, ZNF649, CRBN, ZNF844, YAF2, CCDC91, MCPH1, MTPAP, DPH6, ZNF569, DNAJC24, ASCC1, SRFBP1, ZNF441, FAM204A,
THAP5, ZNF669, ZNF487, AK9, LYPLAL1, USP15, SPATA7, ZNF461, DUSP19, MRPL42, PGGT1B, NSMCE2, MYNN, LAMTOR3, COA1, AMN1, GIN1, ZNF540, ZNF181, PUS10, KLHL28, CWF19L2, ANAPC10, ZNHIT3, CCDC171,
ZNF10, ZNF527, UBE2W, ELP4, RNF180, ZNF250, KRABD5, LINS1, KBTBD3, MNAT1, NUDT6, PLEKHA3, KIN, ZNF529, RRN3P1, YIPF6, RBKS, RNF13, PIGP, LLPH, TVP23C, ZNF565, HUS1, CCDC66, NUDT13,
ETFBKMT, HDIP1, RBM48, DLEU1, ZNF394, PEX2, TUBD1, ZNG1A, ZNF585A, GEMIN2, FBXL13, HEMK2, SETMAR, MTHFD2L, TAMM41, CTD-2026D20.3, RPP30, ZNF586, RAB21, ELOC, FBXO25, ZNF546, ARL14EP, CDC40, RP11-705C15.2,
CCT6A3P, ZNF420, MMAA, XPA, ZNF566, PTRH2, THAP9, LIPT1, CLHC1, HYCC2, ZCCHC4, FRG1HP, METTL6, WDR89, FERRY3, ZNF639, PSTK, CCDC83, STX17, SWT1, EMC3, KIAA0825, ZNF573, TYW5, MRPS18C,
BCLAF3, ZNF808, GTPBP10, GPR155, MRPL48, TUNAR, MRRF, ZNF277, ZNF121, AC000367.1, ZNF776, GTPBP8, ZNF766, HSPBAP1, RPAIN, ZC3H8, ATP6AP1L, DBT, ZNF587B, EPC1, IL15, PEX13, C17orf75, ZNF383, BET1,
CYP20A1, TMEM116, EIF4E, PXMP4, ZNF440, CFL1P1, METTL25, ZNF791, FASTKD2, RP11-453N18.1, ZSCAN5A, NIT2, LSM8, RRP15, ZNF667, CSPP1, ZNF17, IMMP1L, RWDD1, ZNF570, DMAC2L, ZNF626, TCP11L2, LRRC28, ZFP30,
TMEM161B, ZNF674, FRA10AC1, RP11-437B10.1, HAUS2, ZNF571, AP3B2, SP4, LARP4, ANKAR, MBNL2, ZNF613, SDCCAG8, DGKG, BBIP1, CGRRF1, DCUN1D1, MED7, ZNF583, CAPS2, ZNF419, RP11-9J18.1, CEP70, ZNF814, ZNF227,
PNPLA8, TIGD1, ZNF552, MTO1, NDUFAF4, FNTA, TPD52L1, LARP1B, RP11-386I23.1, TSNAX, MED21, LRIF1, ZNF615, ZNF280D, CCDC32, VPS37A, CCDC126, RBM41, ZNF350, GDAP2, TEFM, PCCA, MTFMT, SLC4A1AP, ZC3H6,
DRC8, ZNF548, CH17-472G23.2, ERCC4, RSBN1, CCL28, ANKRD12, ZNF480, DNAJC27, KRR1, ALG11, KANSL1L, CCDC174, NKIRAS1, ZNF577, ZNF763, PRPF18, TPK1, RRP8, ZBTB25, ZNF16, ZBTB35, ARK2N, DNAJC19, ARIH1,
MRPS17, INIP, GTF2H5, RP5-1021I20.4, ZNF543, PRR4, FAM161B, CHRM5, IMMP2L, ZNF19, AC074141.3, CFAP68, SLIRP, SNX13, MPLKIP, ZNF780A, MIGA1, MDH1B, SUPV3L1, NAPG, RIC3, RP11-484L7.2, CCDC7, ZNF773, N4BP2L2,
CCDC90B, CENPC, ZNF100, TOGARAM1, KRABD4, GLRX2, ZNF542P, THAP1, FGFR1OP2, LYRM2, CRPPA, POC1B, MAP3K13, LIN52, HELQ, OSGEPL1, ESCO1, MIA2, SHPRH, PDIK1L, ZNF701, TRNT1, GAN, USP8, ZNF717
